centromere-nuclear envelope anchor activity
Candida parapsilosis CDC317, Gene Ontology annotations

The binding activity of a molecule that brings together the centromeric region of a chromosome and the inner nuclear membrane by interacting with both the centromere/kinetochore complex and the nuclear membrane, in order to establish and maintain the centromere/kinetochore location.

Identifier: GO:0140449
Synonyms: centromere nuclear envelope anchor activity; centromere nuclear envelope tether activity; centromere-inner nuclear envelope anchor activity; centromere-inner nuclear envelope tether activity; chromosome, centromeric region-nuclear envelope anchor activity; nuclear envelope-centromere anchor activity
Parent terms: is a protein-membrane adaptor activity
Aspect: molecular function
Evidence codes: IEA electronic annotation

Genes annotated directly (1):
- CPAR2_600670 (uncharacterized protein): enables, IEA
